Organism: Danio rerio
Source: FishEnrichr library GO Biological Process 2018
Set type: genes annotated to a Gene Ontology biological process

Genes (13):
asz1, bcdin3d, dtd1, dtd2, exd1, henmt1, mepcea, piwil1, piwil2, pld6, tdrd1, tdrd9, trim71

Gene list: ncRNA metabolic process (GO:0034660)
